Structure: ABalppapaa
Species: Caenorhabditis elegans
Database: WormBase anatomy annotations
Description: embryonic cell
Identifier: WBbt:0006543
Parent terms: is a embryonic cell

Genes expressed here (4):
- hcp-3 (Histone H3-like centromeric protein hcp-3): uncertain, WBPaper00005281
- elt-6 (Transcription factor elt-6): WBPaper00004833
- nhr-2 (Nuclear hormone receptor family member nhr-2): uncertain, WBPaper00002779
- egl-18 (Putative transcription factor egl-18): WBPaper00004833

Genes expressed here: WBPaper00040986 (6):
- saeg-2 (Suppressor of activated egl-4 protein 2)
- ceh-41 (Homeobox domain-containing protein)
- zip-8 (bZIP transcription factor 8)
- sup-37 (C2H2-type domain-containing protein)
- R144.3 (C2H2-type domain-containing protein)
- F21D5.9 (C2H2-type domain-containing protein)
